Organism: Homo sapiens
Source: Enrichr library Orphanet Augmented 2021
Set type: genes associated with a disease
Resource: http://www.orphadata.org/

Genes (101):
C6 PCK1 ABCA10 SCARA5 CIDEA LMOD1 SLC25A27 PPP1R1A C1QTNF1 HSPB6 C3 ECM2 SPARCL1 CILP SERPINA3 ANGPTL8 C1R SEMA3G RERGL RGN FHL5 PLIN1 AQP7P2 GHR ACSM5
AQP7P1 FABP4 GPAM SELENOP AOC3 LYVE1 RBP4 DMGDH CDH5 LDHD TNS2 BHMT2 ACADL ECHDC2 AQP7P4 PALMD ADH1B GPT DPT TF FMO2 CCL14 AQP1 AQP7P5 C14orf180
CHRD AZGP1 DEFB132 AZGP1P1 TRARG1 LBP CMYA5 ABCA8 ALDH1L1 ACACB CIDEC GPIHBP1 PLIN4 RAMP3 VEGFD HLF MLXIPL AGTR1 CLEC3B RETSAT SIK2 APOD ADIRF C7 THRSP
ADH1A MAOB INHBB ADIPOQ C1S PTH1R GPD1 EPHX1 PLA2G2A FXYD1 FZD4 MYOC LGI4 PDK4 MMRN2 MTARC2 PEX11A SORBS1 TNXB SGK2 ADCY5 PFKFB1 AQP7 CRYAB ADGRF5
FP325317

Gene set: PLIN1-related familial partial lipodystrophy ORPHA:280356
